# alkylbase DNA N-glycosylase activity

Organism: Pseudomonas aeruginosa PAO1
Source: Gene Ontology annotations
Aspect: molecular function
Evidence codes: IBA biological aspect of ancestor; IEA electronic annotation

Catalysis of the reaction: DNA with alkylated base + H2O = DNA with abasic site + alkylated base. This reaction is the hydrolysis of DNA by cleavage of the N-C1' glycosidic bond between the target damaged DNA base and the deoxyribose sugar to remove an alkylated base, leaving an apyrimidinic or apurinic site.

Genes annotated directly (2):
- alkA (DNA-3-methyladenine glycosidase II): enables, IEA
- PA4010 (3-methyladenine DNA glycosylase): enables, IEA; IBA

Further genes annotated to more specific terms (2):
- PA1193 (hypothetical protein)
- tag (DNA-3-methyladenine glycosidase I)

Identifier: GO:0003905
Synonyms: alkylbase DNA glycosidase activity; DNA-3-methyladenine glycosidase II activity
Parent terms: is a DNA N-glycosylase activity
Child terms with annotated genes: DNA-3-methylbase glycosylase activity (3); DNA-7-methylguanine glycosylase activity (1)
